Gene-disease associations from all sources, text mining included, DisGeNET
Organism: Homo sapiens
Each line gives the genes, then the name.

RPIA -> Increased level of D-threitol in CSF
RPIA -> Increased level of D-threitol in plasma
RPIA -> Increased level of D-threitol in urine
NAGS -> Increased level of L-glutamic acid in blood
GSS, OPLAH -> Increased level of L-pyroglutamic acid in urine
GALT -> Increased level of galactitol in plasma
GALT -> Increased level of galactitol in red blood cells
GALT -> Increased level of galactitol in urine
GALT -> Increased level of galactonate in red blood cells
PLA2G7 -> Increased level of platelet-activating factor
KRT8, KRT18 -> Increased level of propylene glycol in blood
RPIA -> Increased level of ribitol in CSF
RPIA -> Increased level of ribitol in urine
RPIA -> Increased level of ribose in CSF
RPIA -> Increased level of ribose in urine
RPIA -> Increased level of xylitol in CSF
RPIA -> Increased level of xylitol in urine
GYG1, CHCHD10 -> Increased mitochondrial number
GGCX, MAPRE2, TUBB -> Increased number of skin folds
ACAD8 -> Increased oxygen demand
ACTA2 -> Increased peristalsis
PAX6, WT1 -> Increased proinsulin:insulin ratio
FAS, FASLG, CASP10 -> Increased proportion of HLA DR+ T cells
POMP -> Increased proportion of memory B cells
PIK3CD -> Increased proportion of transitional B cells
BMPR2, CAV1, KCNK3, SMAD9 -> Increased pulmonary vascular resistance
MCPH1 -> Increased rate of premature chromosome condensation
JAK2, VHL, SH2B3, EGLN1 -> Increased red blood cell mass
PIEZO1 -> Increased red cell hemolysis by shear stress
SLC4A4 -> Increased red cell osmotic resistance
HBB -> Increased red cell sickling tendency
GALNT3 -> Increased renal tubular phosphate reabsorption
AKAP10 -> Increased risk of sudden cardiac death
CLCN5, VDR, SLC34A3 -> Increased serum 1,25-dihydroxyvitamin D3
TIMM50, SLC25A42 -> Increased serum alanine
TP53 -> Increased serum androstenedione
GNPTAB, GNPTG -> Increased serum beta-hexosaminidase
BAAT, EPHX1, ATP8B1, TALDO1, TJP2 -> Increased serum bile acid concentration
ATP8B1, ABCB4 -> Increased serum bile acid concentration during pregnancy
GNPTAB, GNPTG -> Increased serum iduronate sulfatase activity
